Gene list: ALX3
Species: Homo sapiens
Database: Harmonizome dataset JASPAR Predicted Human Transcription Factor Targets 2025
Link: https://ncbi.nlm.nih.gov/gene/257
Set type: transcription factor
Association: target gene-transcription factor associations predicted using known transcription factor binding site motifs
Measurement: association by computational motif search

Genes (2500):
AKAP17A, H4C15, H3C7, CST8, MSR1, OPN1MW3, PRR23D2, OR8H2, SLC38A1, ZRANB1, DLC1, GYPE, ITGA10, PP2D1, TAAR8, TUSC3, CD163, CD200R1, GPR21, YY2, HTR3E, OR4K17, EVI5, OR4C6, SLC5A12,
OR9K2, BUB1B-PAK6, SLC13A1, FCRLB, POSTN, OR8H3, MMP12, CREB5, ABCA10, OR6C6, PCDHB14, PCDHGA9, OMD, OR8G1, CLRN3, PFDN4, TMEM212, API5, ZFAND2B, OR2L5, GMNC, OR8U1, MEF2C, TSPAN19, LRRIQ1,
FABP9, DUSP28, KLB, PTPRQ, PSMA7, LURAP1L, OR5T3, FABP2, OR52N4, PRPSAP2, OR5D16, TRIM49D2, OR2G6, CTR9, SNX2, CFI, ARTN, CCDC172, ZNF620, RGS18, ZNF619, ASMT, TMPRSS11B, IBSP, NLRP4,
SPMIP7, LRRC37A3, UBE2E3, DOT1L, COPS2, PDK4, ETFRF1, SLC25A46, UBA3, OR4K14, TRIP4, PCLAF, ZNF117, ERV3-1, MRPL48, DDI2, KIF2B, RBM33-DT, IGSF5, PDE8B, RGS1, IFNE, TAX1BP1, KIAA0408, ADH7,
EIF4EBP2, RNASE9, DNM3, OR7C2, CLDN12, OR4L1, ASB4, OR5L2, ASB14, SMARCAD1, SLCO1B3, SPTA1, OR4K2, CYLC2, GPRC6A, OR2M3, IQCJ, PLN, EPYC, WFDC11, PCDHA6, OR8J3, AFF1, HEPACAM2, GNAO1,
CRB1, OR6C3, GPHRA, DCAF8L2, OR4S2, ZC3HAV1, FASLG, PRR27, CSN1S1, DEFB112, OR2L2, HEPH, IL5, PTHLH, OR5D18, TMEM209, RNLS, TMED7-TICAM2, KLRC2, VWA2, AICDA, OR5AL1, SUCNR1, DYDC2, PCYOX1,
MARCHF2, FUT5, TM4SF20, H2BC4, TRIM48, TMEM17, OR4Q3, SPATA7, PCDHA3, ODAM, AKR1C1, OR2A25, KLRF1, TENT2, AGFG2, GPR141, FGF12, DNAI7, FAABTP, ASB11, ENTHD1, TRAFD1, OR52A1, CYP7A1, OR4N2,
RFPL4AL1, RFPL4A, PMF1-BGLAP, NIPSNAP3A, LIPI, GOLGA8N, SPRYD4, ETNK1, OR10K1, NDEL1, CPA5, FNDC7, HECA, TRIM64, KLHL41, OR10AG1, OR2L13, TAS2R10, CUBN, PITRM1, TSPAN6, SCYL2, MIPEP, SPATA9, LRRC69,
LRRC70, GSTA5, SULT1E1, GFRA1, CAPN7, TMPRSS11F, ICE1, FYCO1, COL14A1, IGSF6, OR2L3, GLRX2, FUNDC2, ADAM20, XPOT, DSCAM, PMEL, IMMP1L, PM20D2, RRH, GLMN, SLCO1B1, OR4K5, PGC, COBLL1,
SOSTDC1, PSKH2, S1PR1, IL9, TFEC, OR13G1, PLCL2, WDR41, SCN3A, TMEM156, PM20D1, CRYGS, HTR3B, OR5M3, STRIT1, TECTB, CMC2, OR10G8, OR4Q2, SPDYE8, OR5K3, GALNTL6, LHX8, COL28A1, CDC42SE2,
CXCL8, RXFP2, PCDHB12, MLPH, MALRD1, NOX3, DCBLD1, CSNK2A2IP, FIBIN, RAP1B, DTNA, NECTIN3, SLC18A1, CCDC7, KRTAP21-2, OR2T12, OR13A1, PIK3C2G, OR10G4, DEFB105A, DYNC2H1, CEPT1, TMPRSS11A, SNX24, ABCA9,
CYLC1, DMAC1, SCHIP1, ZNF784, SPATA6L, MYRFL, OR1L4, PCDHGA10, SUPT20HL1, PXDNL, ROS1, PCDHA11, CTSV, ZNF417, OR5AS1, DTD1, TRAK2, SHOC2, DGKB, ARHGEF18, EPC1, RBM14-RBM4, DACT1, GYPB, MOCS2,
PRAMEF26, NYAP2, TLR1, TLR6, MRPS30, PRDM9, TMEM39B, GNAT3, OR6F1, CTLA4, EBAG9, CCNB1IP1, OR5P3, OR4C11, SNCAIP, RIC8B, HSFY1, ZBTB33, CWC27, SCML4, TARP, IDS, BPNT1, OR5T2, SLC15A5,
ZMPSTE24, ELMOD1, CPNE2, TRAPPC3L, WDR76, MFAP1, RRAGB, HYAL4, ABCB1, CCDC152, GMNN, GABRA1, KRT24, DTHD1, OR10K2, ANKUB1, ZBBX, OCLN, CATSPERB, UBN2, SRI, CHGA, OR1Q1, DDX60L, DLX1,
IL15, TRPM8, GPA33, GRIA1, DUXB, GJA8, SLC9A4, NPVF, FMO4, DEFB130A, FAM240A, SSU72L6, ZNF681, LRRN3, GJE1, MSRB3, CR2, CNTNAP2, CD200R1L, CRYAB, VPS72, L3MBTL1, GNL3, PCDHA10, ZNF536,
PRKG2, ALG13, CEACAM21, ARHGEF26, CXXC4, MYH15, ZNF585A, TRPC1, ACY1, PCDHGA7, HESX1, DEFB114, OR5I1, CENPF, GYS2, OR8I2, EYS, CCNG1, LEKR1, MYPN, SPRY1, DEFB119, NME9, CTAGE8, LRRC19,
UGT3A1, AGR3, HTR4, ANGPTL3, OR5AR1, OR10A3, KRTAP22-2, CSGALNACT2, RSPH4A, SELENOI, IL36RN, VLDLR, NAPG, PSMC2, COL5A2, TOX4, STX19, EVI2B, EMB, TSLIG3B, COPS3, MAB21L2, GABRG1, OR8K1, SUCO,
CENPW, DPYD, CORT, CABLES1, OR11H7, ALG10B, OPN3, ZNF444, FAM240B, OR4M2B, DLGAP5, EHHADH, OR2M2, ABCB5, RNF125, PCDHGB7, CLCA4, BCAS4, CLEC2D, DSPP, OR4P4, OR10A7, TNKS, CFHR3, PCDHB15,
NUBP2, OOSP1, OSTN, IGSF23, SMIM30, AGXT, OR5T1, MANBAL, A1CF, SLC26A3, ELP4, KLHL15, PTPN22, POLR3B, CYSLTR1, DAPK1, APOH, PLGLB1, SLITRK6, TUBD1, ANKRD30B, LCOR, OR1A2, PPP1R9B, KLRK1,
TMPRSS11E, ITFG1, LACTB2, ANO5, RADX, H2AC11, SLC35F4, XIRP2, EBLN2, OR2T10, OR8H1, OR51F1, CD83, ADAM28, SPINT4, FAM110A, PPARG, OR4N5, OR8D1, CCR2, OR6C68, MGAT4C, OR56B2, OR52J3, FKTN,
ASB15, ZNF596, OR10Z1, CEP290, PTPRC, SOCS4, SPRR2E, YAP1, RTL8C, SLCO1B3-SLCO1B7, SCPPPQ1, ATXN7L3B, OR4C45, SBDS, MANEA, DIRAS3, OR6C65, NXPE1, ANXA10, ZNF728, DEFB126, SLC16A7, OR2A14, IQCF1, CPA4,
CCR8, CPAMD8, CEP128, BMX, CARD8, KCTD4, B3GNT5, GLRA2, CTNNB1, CSTL1, FPR1, B3GLCT, OPRPN, CPHXL, TRIM51, DPH2, NACA, GAR1, TRIM24, SULT1C4, CSTF3, NLRP11, PRAMEF6, SPINK13, OR1L8,
GPR52, SACK1B, SERTAD4, UTP20, LRIT3, ARHGEF33, VN1R5, PCNX4, ZNF595, TEKT3, PCDHGA5, OR5D14, KRTAP19-8, ACBD7, ELMOD2, TSHR, CASP8, CARD18, AGTR2, LIX1, AP1AR, EIF2S3B, SAMSN1, OTP, PLCL1,
PROSER2, OR56B4, ABCA6, TCEAL4, NUDT15, SPINK6, FFAR2, ZNF280A, VN1R1, ARL14EP, CLVS2, PCDHA9, AASDHPPT, ZPBP, GPC6, EFCAB5, SPIRE2, MORC1, FAM47B, PAFAH1B1, MSANTD3-TMEFF1, SPNS1, PNKD, OR5K4, BBS12,
AMY2B, GLIPR1L1, VDAC3, YJU2B, OR4F15, EPB41L1, OR6C74, OR6C76, ZNG1B, BRIP1, DNAJC12, OR5J2, MARS2, ANTXR2, PSKH1, CLDN34, OR4C16, NTMT2, PNLIP, TTC12, SNX31, TARS2, NSUN7, ZNF486, SENP8,
SCG2, ZNF90, RNF212B, SPTAN1, IGIP, CDRT4, MROH9, RASGRP3, SLC22A9, SLC23A1, OAS1, COG3, COPS5, MSANTD3, CACNG8, OR4F17, RIPOR1, C6orf89, OR6Y1, ZMAT4, FAM47E-STBD1, TMEM225B, HLA-DQB2, ZNF519, SALL4,
RASSF6, OR8S1, TBL1X, MTR, NKAPD1, INVS, MAGOHB, ITGAV, STARD3NL, OR14J1, NDNF, MPV17L, TRIM22, FRMPD4, VANGL2, GOLGA1, PEX7, CLEC17A, TRPA1, GOLGA8T, GOLGA8H, GOLGA8J, MS4A1, OR5L1, NDUFA8,
NBPF19, CDKL4, TVP23C-CDRT4, FKBP14, ACSS3, HLA-DMB, TRIM6-TRIM34, DEFB107B, CERKL, HDAC1, OR1B1, BPIFC, MACC1, CDC73, ERMP1, HMSD, DMAP1, SNRPN, OR5H6, IDO2, GZMH, OPN5, AP5M1, TMEM126A, MYH1,
MYH4, EIF4H, BRD3OS, SUGCT, FAM204A, DCD, NFATC4, PCDHGA3, ERMN, DEFB110, AGBL5, GRWD1, HTN3, STRADB, RNASEL, NUDCD1, ZNF664, TMEM176B, COL4A6, COL4A5, TAS2R9, KRTAP2-2, PSMB1, HFE, DCN,
PAGE5, EED, PFKM, RBMXL2, OR9Q2, ZNF670, ZFP69, ZNF292, SAYSD1, THEMIS, RNF133, CMTR1, TM4SF4, UGT1A5, FCGR1A, BCAP29, OR2J1, BAZ1A, MRPL58, TRIM51G, SRD5A3, LGALS9C, INSL5, PAG1, ANKRD44,
SLC16A9, CD1E, DYRK1A, LRRTM3, RB1CC1, IL38, SLC2A2, KCTD6, NUDT19, CYTIP, ZCCHC8, OR6N1, FCER1A, MGA, RRM2, SMR3A, KRT222, SPATA31E1, THADA, PALMD, MPZL3, ACSM4, FLG2, BCAS2, IL34,
EI24, CD101, SMTN, OTOL1, SGCG, FAM216A, MRO, MAGED2, SERF1A, SERF1B, GIMAP2, HECTD2, ADAD1, ASPN, FOLR2, OR4K1, BLK, GLYAT, TPBG, CD163L1, FGL1, TRIM13, TRPS1, KLRC1, CCDC116,
FIGN, ATP12A, SIN3A, CXCL11, DMXL1, CASP10, NPIPB11, PBRM1, OR2D3, POU2F1, TOR1AIP1, VSIG2, MRNIP, ASDURF, DEFB130B, TDRKH, CHURC1-FNTB, RTTN, SPATA13, ILDR2, TDRD15, ATP6V0A1, ZNF677, MAEL, SLITRK1,
THEM4, IFNG, CTIF, FBN2, GTPBP1, ARHGAP11B, PDE7B, SLC35G1, FAM24A, CFHR4, CLEC3B, BEST3, MS4A3, PAPOLG, HRNR, H4C7, GSTA1, GSTA2, PAMR1, MC2R, LDHD, GRAMD2B, SORBS3, SLC25A38, ZIM3,
PDHX, PRKDC, OXSM, ZNF789, CCDC54, TYRO3, SEC11C, UFM1, ZNF212, FUT9, ZNF737, SLC38A11, PCDHGA12, CNDP2, TDO2, OR2B11, THSD1, SGK3, PBOV1, HNRNPA1L2, FETUB, OR6M1, OSBPL9, OR5K2, PDCD2L,
ENAM, RBBP6, COL4A2, IL12RB2, CCDC81, OR6C2, SLAMF7, SLC11A2, CTNNBL1, TNPO1, CFC1, GCG, PROC, VDAC2, ANO3, PKD2L2, TMLHE, MYH8, A4GNT, YPEL2, C3AR1, HAO1, PHF24, FLACC1, WASH8P,
SIDT1, DMRTB1, CTSS, RPTN, SMIM19, RIPPLY2, DCTN6, VWA8, MAT2B, TCEANC, ALAS2, APPL1, PUS3, AGPAT4, CEP41, RNASE3, RNASE2, SNTG1, TMC1, CRY2, ARSF, DRAM2, PCDHB3, TIPARP, MEP1A,
SLC22A10, OR4N4, PRRG4, OR4F6, PRKCH, ZCCHC13, UTS2, OR52E1, SLC48A1, USP43, TMPRSS3, OR2T8, GORAB, SLF1, OR4N4C, STS, SEC23B, IL31RA, MRPL9, DEPTOR, KIFAP3, IGBP1, KRTAP19-4, ATP6V0A4, BPIFA1,
KCNJ13, RERGL, MAVS, SETD1B, KRTAP4-4, SLC22A7, ITIH2, TAS2R13, TRPC6, OR10C1, DDIAS, OR5M1, TCP11X2, OR8B12, NBPF4, CHRFAM7A, SZT2, PPIP5K2, MED8, HIGD1B, ZNF518A, OR2B2, GIN1, TLR8, PCBP2,
MAGEB17, PPP1R36, CXCL13, CFH, FBXO16, CDADC1, HLA-A, HMBS, FANCG, PLEKHF2, TRAPPC8, EPGN, IL13, ATAD1, RNASE12, SLC7A9, PRAMEF11, CTAGE15, ZNF546, ZBTB35, KCNK2, PCED1B, MRPL47, SLC40A1, CLK4,
MGST1, DEFB113, TSACC, PIN4, LIMK1, SCAP, CHD7, MPZ, OR51L1, CA13, HAUS6, FANCD2, XKR9, LMO7, PPP1R10, NCF1, PCDHB4, OR4K15, ADAM32, OR52H1, UPK3B, LDHA, GJA9, FAR1, OR11A1,
TEK, ZNF687, ARL14EPL, HTR3A, IMPG2, ZNF608, GPR32, DPY19L4, HAO2, NBDY, MRE11, GARS1, PHOX2B, ZNF112, PDK2, GOLGA8B, OR2T33, WIF1, KDM2B, PCDHGA1, IL20RB, CMC4, FAM174B, TAF2, KMO,
GEMIN2, KCTD3, TNMD, ZNF93, EYA4, PCDHGA11, SDC2, JCHAIN, CCDC38, TNIP3, GABRA2, MEF2B, DET1, IL17RD, CRISP3, TNFSF15, YOD1, PPARD, RFK, BTN3A2, OR6C70, LDHB, MICAL1, ACOT1, PCDHA4,
CCR6, OR51B2, SP140, UBLCP1, SLC9A9, SEMA3A, OR2L8, RFXANK, CCDC66, TRIM39, GBP2, CEP162, CD2AP, SLC7A13, MTRES1, PLAAT2, BORCS8-MEF2B, VPS13A, IQCJ-SCHIP1, INPP4A, SERPINI2, OR4K13, UGT2B10, NOX1, TRDMT1,
SMC4, MYL1, GLIS3, VPS26A, OR13C5, NME4, ANKEF1, LRRD1, MYH10, BICRAL, AGAP4, RNF128, DDHD2, ANKFN1, NXNL2, LMNB1, CLPSL2, APOL3, LRRC31, ZFP30, KRTAP4-2, HFM1, FAM110B, CRIPT, RGPD1,
OR2J3, TMEM191B, TGIF2LX, PTX3, MAGEB16, PPP3R1, SUCLA2, GRXCR1, SPDYE18, CLDN10, IARS1, PYDC5, VEGFD, SLC25A31, OR4D1, POC5, GPR149, PLA1A, CUZD1, PCDHGA6, HSD17B3, TFAM, BNIP3L, WFDC13, ZNF766,
NMS, RASSF8, ZNF43, NPM1, USP20, CUL4B, MIER3, GTF2IRD2B, PLAUR, MECP2, CCDC18, TRIM60, RSPH14, GDF5, OTOR, KDM1A, SPATA18, EPHA3, FGB, ABHD5, LPL, ZNF614, BAAT, PIBF1, ZNF14,
FAM153A, RUNX2, ST3GAL6, DNAL1, EDARADD, TIA1, FDXACB1, NTS, GASK1B, TEX46, F13B, TUBAL3, CFAP91, OR2K2, MKRN2OS, EXOSC10, CDPF1, NUP155, FUZ, GLT6D1, RPP14, ZNF66, KCNH7, LYZL1, PIAS2,
LPA, TPH2, PBDC1, PPP1R7, TSFM, MOGAT1, PPP2R3B, TMEM71, RPUSD3, SPRR1A, MITD1, OR2W3, VAMP7, FABP4, HADHB, RUNDC3B, SERPINE3, SLC35G6, RPL11, MYH14, MRPL30, RDH8, COL3A1, RBL2, PRRC2A,
ST6GALNAC5, FZR1, HTD2, PALS2, GALNTL5, NEIL1, LRRC17, SLCO1A2, PKIG, ARG2, RAD51B, AS3MT, OR51F2, HLA-E, PLA2G1B, PRDX1, MMRN1, ZC2HC1B, SCIN, BFSP1, CRYGA, PLK4, MYCT1, OR5K1, CTHRC1,
SPINK5, OR5B12, NELL2, KLRC3, SWT1, SACS, AKR1E2, CFTR, DSTN, ZMYM4, ZNF221, DNAAF4, CCDC200, OOSP4B, LRTM3, TPD52L3, C8A, TRMU, SMR3B, S100Z, RNF220, RFC3, OR51Q1, ATP6V0D2, ZNF821,
SLCO1C1, AP3S2, NPL, CPSF4, RPL14, BRSK1, SELENOP, RTL9, PLPPR2, FERRY3, FGG, NXF3, ANK2, OR2B3, OR6N2, CDH19, CT83, ZFHX4, FANCC, CHCHD2, SCO1, TAAR9, UNCX, OR9I1, LPAR4,
OR2AP1, CLPSL1, MFN1, GNG11, PCGF6, METTL2B, IFNAR1, MAPRE2, NKAPL, APOOL, ZNF124, SAMD9L, FOXC2, GRID2, CDC42EP3, SMU1, GLRB, ERCC1, POLR3F, RPL4, LYG2, ACAD10, WFDC10A, IQCB1, LUZP2,
REPIN1, SPINK14, GUCY2D, DUSP12, CASP1, KRT23, UGT1A3, LYRM7, GPR87, NEBL, MTFP1, TUT7, ETFBKMT, CMKLR2, FTCDNL1, FOXN3, LSM6, DBR1, POLN, APBB2, JAK2, GLRX5, PIH1D2, EFCAB3, ZNF708,
FBXO38, PRSS56, SLC24A4, GEMIN8, OR10G3, ZFP37, RAVER2, PLXNA4, OVCH2, CHD1L, HAUS3, CA1, HSD3B2, PCDHB6, CD40LG, HINT3, RBBP5, MTMR9, SYK, SEMA4B, SEPTIN14, RARS1, WDCP, ITPRID1, CADPS2,
TSPAN13, IFI35, ZNF674, BDNF, WASF2, PRPS1L1, GLIPR1L2, TMEM165, SMPD2, OR4A47, ASXL3, HLA-B, SLC38A9, CHIC1, FANCL, PPIG, BROX, C8B, BMPER, RMDN2, DENND1C, ALMS1, MUC15, CDKN3, XRRA1,
GABRR2, PCMT1, FATE1, EHF, ZNF2, GLYATL3, NANS, GULP1, CLEC7A, PRKG1, PMEPA1, PLGLB2, PPFIBP1, FSTL5, NFAT5, MED23, UQCRH, GABRG2, TTC36, OR10G7, PPP1R12B, IL33, SERPINC1, POLM, POLR1B,
DHRS9, NMUR2, CLCN5, MPG, FAM216B, DDX27, GNAS, GIMD1, TPX2, ICOS, SEC24C, ELK4, COX15, FGFR4, BRINP2, OR13D1, TMEM63B, CYLD, CCZ1B, TBR1, CACNA1D, AMTN, SCARB1, PCDHGB3, TTC39C,
DHDH, OR51A7, IL22RA2, CUTC, ATP11C, LCE1F, ENPP3, TMPRSS11D, MBNL1, MS4A6E, NEO1, TAS2R39, CLTC, LIPK, PCDHA5, PTP4A1, S100G, KRTAP6-2, TMEM178A, HIVEP2, NPIPB6, ZNF705A, OR51M1, MCM3AP, ABCC10,
RBL1, SPCS2, CLDN14, AK5, GPX8, SULT1B1, MIX23, PRXL2A, SGF29, MINDY2, GALNT17, CFAP73, SSU72L5, OR5D3, GOLGA8Q, CASQ1, NAT9, CHMP6, FUT2, GFRAL, GFM2, CDCA7, NSA2, APBB1IP, ITM2B,
ZBTB8A, SAP30BP, TSPAN33, CELA2B, IPO5, SLITRK5, SULT1C3, AGPAT5, OR2AE1, NEUROD6, DHRS2, TCEAL2, ZNF879, CPLX4, ADH6, ERC2, OR5V1, RFTN2, ZNF235, OR5F1, UQCRHL, KCNJ2, CRISP2, MS4A4E, PDE6H,
EDA, RALGPS2, ARID2, ING4, FBXW10, RECQL5, PCDHGC4, PYROXD1, TRIM49C, ZSCAN30, RPS8, SELENOK, H3-3A, GARIN4, SPATA31F1, DORIP1, KRTAP2-3, PTPMT1, MACROD2, SYT1, SKA3, IL26, SERPINB8, ERVV-1, KLHL10,
ALDH1B1, COX7A2L, ROCK2, SMIM18, HSD17B2, SSR3, PAGE2, ARL2BP, HOOK3, PRAMEF12, ZMIZ2, OR10R2, CXCR2, OR9A2, RPGRIP1L, PREX2, SUPT20H, NPAT, PCDHGB5, PCDHGB4, NEK4, KRTAP21-3, HTR2A, TM9SF4, KPNA2,
ZKSCAN1, NOP56, USP30, KIAA0825, ARGFX, PSMA4, TMPRSS15, CHP2, XPR1, MEST, SS18L2, ZNF396, JAM3, GALNT3, NEUROD1, MRGPRX3, ACADM, KRTAP13-4, G6PC2, KRTAP4-9, BSPRY, MPP2, LPGAT1, BMP4, TAS2R16,
TRIM42, TRDN, AOX1, DIMT1, PRODH, ZNF554, NDUFA9, SDCBP, OR2W1, MYOM2, FCRL5, SNX1, SNX7, DLAT, TUBB6, GJA10, NME5, ATG10, FDX1, TMEM244, PRODH2, UGT1A4, ZEB2, AIG1, SEZ6,
OR8A1, SLC26A2, ST13, LY86, IPO11, LRGUK, AKAP3, TAS2R7, ANGPT2, GDA, NT5C3A, DNASE2B, STXBP3, KRTAP23-1, RABEPK, ZNF770, OR6K3, OR6K6, RARS2, TMEM41A, ORC3, POP5, CNGA3, MRPS35, MFSD1,
SERPINA7, SHROOM3, OR2T6, BMP10, UFL1, TRPC7, STATH, BORCS7, CIAO2A, PPP4R3C, CCDC196, TMEM272, CENPVL1, H3C13, ZNF892, LRIF1, MGP, PI3, LRRK2, CAPZA2, P2RY12, HMHB1, OAZ3, SCFD1, BTNL2,
CTNNA3, MANSC1, TFAP2D, SCGB2A2, FER, OR10G9, WNT5B, ABRACL, DNAH11, CLCN3, HYDIN, DPPA4, TRIM43, B3GALT5, FMN2, NNT, ATG12, EPC2, WDTC1, CASP4, KITLG, IMMT, DEFB103B, PIGB, CPED1,
RTCA, PCDHB13, PRRG2, ENY2, MYOT, KRTAP15-1, OR10X1, SF3B5, OR9G9, HOXC12, ARID1B, MACROH2A1, GET1, NUDT4B, ALKAL2, GUCA1ANB-GUCA1A, GSDMB, INSL4, AZIN1, RMND1, PHF3, ZC3HC1, CDY1, SMAD5, CAV1,
UGT3A2, SMNDC1, EXOSC2, CCDC28A, DNAJB6, PRCP, TMEM52B, SRPRB, FGF7, RPL38, ZNF718, TCHHL1, OR2J2, CCDC141, MRPL50, DDX42, ADO, RHOF, CDY2A, ACR, PTPRM, APOBEC1, PLCB1, BPHL, SLC35A3,
PELI2, TMPRSS4, FLAD1, COQ8B, OOSP4A, OR9H1, DCPH1, ITGA1, TRIML2, LEUTX, SFRP4, PELO, MARVELD2, RPL37, DGKH, GRPR, PGBD2, PRL, GPR137B, OR2A42, COQ10B, GZMK, CEP164, LDB2, PHB1,
CHMP7, CCDC175, SERPINB3, SPATA19, NYX, CFAP126, RAB27B, LRAT, AEN, CSDC2, HOXA6, GPR65, PLAC1, INPP1, GLB1L3, ARL9, TAAR6, CHRNA9, CRISPLD1, SSB, DNPEP, CCDC179, LMOD3, PCDHGA4, KCTD20,
AAR2, ZNF621, POU1F1, PRAMEF10, NOX4, STAMBPL1, DYNC2LI1, ABT1, KLRB1, TNXB, CORO7-PAM16, MGME1, SMAD1, PNN, CNPY4, DNAJB13, KRTAP5-10, SEMG1, HVCN1, RPA4, PCDHGB2, DTWD2, PLA2G4A, TMEM150B, ZKSCAN3,
TAF6, OR4D10, OR4D11, ECM2, ANKRD36, ALOX15B, EXOSC3, GLTPD2, CHRM5, AKR1A1, DAZAP2, RCC1, C4BPB, GSTO1, LARP1B, OR5AC2, DNAJB1, ANXA1, LANCL1, OR4M1, HOXD11, AMPD2, CD37, ZNF483, ZNF484,
IDNK, OSBPL10, KRTAP4-8, ZNF160, HACD3, NDUFB5, ANKRD49, SLC10A7, CYP4A22, SPAG1, P4HTM, ADCYAP1, ZC4H2, RAD52, STK31, IFT80, MYO16, RASSF3, SLC43A3, OR51T1, MUC20, NPIPA5, SPDYE11, OR52B4, MROH2B,
KNSTRN, LY6G6F, KRTAP4-11, SLC26A11, FAM221A, ARHGEF10, SEPSECS, UFC1, MRPL54, KRT28, NCF2, OR2B6, SCOC, DIS3L, TSG101, THAP5, PPP1R9A, DEFB103A, TMEM144, PIGL, GMEB2, IFT22, SNX21, PYDC2, LCA5,
VIM, ESM1, PIK3CG, KRTAP22-1, DTX4, DTX2, NUP205, ZFP2, RGS21, PNPLA8, NPIPB7, SLC22A8, HADH, MRPS33, F8, VSIG1, MYL10, COMMD4, SPRR2A, DPP6, TNNC2, CXCL10, PLEKHA2, RIPK4, CRYBG1,
SNU13, CYRIA, REXO5, TCIM, PLAAT1, GARIN1A, IHO1, H2AC7, OR52P1, SPDYE12, NPIPB12, NICOL1, TMT1A, MBD3L2B, SSU72L2, SPMAP1, CT47C1, KRABD5, SRBD1, GSDMC, GCNT3, RAB33B, ZNF304, OR2T35, ZNF410,
TMEM252, KRTAP3-1, IFT43, ANKDD1B, PDHA2, RFPL4B, LSM8, CKMT1A, CKMT1B, RPAIN, GNE, AGAP3, ARL13A, MAPKAPK2, FBXO40, KIAA1210, MRPL19, DDX25, CCL15, OR52K1, TRIM58, SNURF, CPA2, SPO11, KLF5,
NOX5, KIF7, CLRN1, VNN1, KLHL5, GPR15, PLXNC1, SLC14A2, RBMXL3, KRTAP19-5, OLR1, PHC1, IL13RA2, DYTN, GBA3, BOLL, ACLY, TRIM23, DNAJC24, DNAJC21, ARHGEF9, PARL, ADGRF4, GLRX, CYP4Z1,
NCAPG, ANKRD1, ST18, SMG8, SH3YL1, OR14A2, LOXL1, OR10T2, MYRIP, KAT2B, OR4E1, TMEM222, SNAI2, KCNU1, GORASP2, LGALS3, MID1IP1, TTC8, MMP26, LBX1, SEC24A, STX7, PFDN2, OR4C15, INIP,
OR1L1, ATF6, ALDH16A1, OR12D2, GIMAP4, UCN3, CACNA1C, DCDC1, DUSP11, IL5RA, IPCEF1, PCDHB8, NDST4, SLMAP, MAGEA8, ACTG2, MAGEB10, LCE1C, NOTO, MBNL2, FSIP2, P2RY1, NSMCE1, MALSU1, MOSPD3,
OR5H1, RAB43, POMC, PTPRU, IFIT5, ACMSD, DSG1, LRP12, TIPE3, CNOT2, CCDC126, PPM1E, GTF2E1, COX8C, GPSM2, MYC, FRMD4A, TMPRSS2, RGMB, JADE3, OTUD3, TNNC1, YIPF4, RALGAPB, MEAK7,
H2AC25, MINDY4B, SERTM2, NHERF4, ARHGAP11A-SCG5, OR52N5, WDR17, CLEC4A, CHCHD5, STIM1, AARD, WDR3, KRTAP19-3, SLC19A1, ADAMTS19, METTL21C, DCLRE1B, TCAF1, CRLS1, BTK, ENPEP, SEMA6D, PDE6C, BCL2L2-PABPN1, CD2,
PLEKHG7, RPL36A, TMEM179, ZNF445, RANGRF, ACYP1, COMMD5, GCNA, LOC101928965, SLC60A2, UPK1B, OR1S1, TRIML1, IL18RAP, PLAC8L1, GRID2IP, MMAB, SLC38A3, SREK1, OR4D6, HNRNPA3, CHST12, RRM1, ZC3H12D, ITGB5,
SAMD9, PCDHA13, RMDN1, CNGB3, CAPZA1, OR2F1, RPS23, TRIM50, CLEC4G, MTIF2, ADAMDEC1, CNKSR2, RB1, KLHL7, SERPINB11, EFCAB9, SYNM, ZNF3, ALPK3, TFAP2B, FEZF1, MIA3, SPATS2L, ZNF676, ACSM5,
FAM47C, FZD9, LPAR6, PLOD1, ARMCX5, UBB, VCAM1, OR5AK2, APOL6, EIF3CL, GPRC5C, GNB2, KRTAP9-3, GPR171, DCAF15, NLRP5, MAP4K4, EFR3A, CYP4B1, DZIP3, ST8SIA5, NCK2, BRPF3, UGCG, GAP43,
PTCHD4, NRXN1, PLEKHM2, RNF6, MLNR, PKN1, TDRD3, PLSCR4, HAS2, ROBO2, UNC45A, TRIM74, GPR22, MFAP5, C1GALT1C1, ASB12, XCL2, NOL6, DDR1, LARS2, SPICE1, THRAP3, MCM4, SGPP2, LIX1L,
TGIF2LY, PCDHB7, TMTC3, CPNE3, PRMT1, MTDH, RAB9B, RBM11, ZNF18, ZACN, PSMA6, SRR, ZNF99, COL10A1, LRFN3, GAPVD1, TNFSF13B, AXDND1, UGT2A3, UGT2A2, OR51B6, ARHGAP5, PRKCI, SETDB2, CABYR,
SAA4, GPR82, SLC35A1, CLVS1, ATP6V1G2, SPATA21, LYPLAL1, SLC25A4, USP40, LMNTD1, OR9G4, OR2T5, FKBP6, NFIA, MACROH2A2, SMIM40, H2BC5, PLAAT4, TLCD3B, NOPCHAP1, TRMT9B, TAFA4, POU2AF2, PRRT1B, CIMIP4,
PGCKA1, NSRP1, PRKAR2A, PHACTR1, ERGIC2, PDE11A, ABI2, PPFIA4, MOB4, PGR, OSGEPL1, ZYG11B, FSHB, TTC14, SERPINA9, HTN1, KDM4D, ADNP2, PRAMEF14, ARL4A, MT2A, COPS7A, ATP2C1, PLSCR2, LRRC41,
POLDIP3, DUSP21, TIGIT, MRPL44, KPNA7, DEFB116, GPAM, BAG2, FZD6, FGF13, OR56B1, RHAG, PTBP2, PARP15, NOL11, KRTAP9-8, KRTAP9-4, GALNT6, SLC25A27, CCDC82, OR56A5, STK35, UTP6, TSHZ1, QRSL1,
ATOH1, C1D, STX8, CWC15, RTN4IP1, TRAF3IP2, TGFBR2, OR1L6, DTX3L, MATR3, MED7, OR10A6, IQCC, CRISP1, PKD1L3, SLC46A1, USP25, ARHGEF7, GRHL2, GUK1, VPS45, IFIT2, FAM43B, ZIC1, CDK7,
LECT2, GTF2E2, UBTFL1, CFAP52, DYNAP, RNF185, TAF15, CYP39A1, TSPAN1, RAB36, SRPK2, SLC2A5, AKNA, STX11, CNNM1, FKBP7, FAM13B, SELE, SQOR, RFLNB, FYB1, TLCD4, ATP23, PRAMEF13, CFAP299,
IFNAR2-IL10RB, SPICP3, NGLY1, ENOX2, PKHD1L1, IFI44, LHFPL3, SERPINB13, RGSL1, PLRG1, HBE1, TBK1, ANXA3, SLC10A5, HEXIM2, KCNJ5, CPNE6, LTBP4, TNFRSF19, OR51B5, WBP11, ZMYM6, HBG2, H1-7, OR14L1,
CT45A8, FCER1G, ITCH, FAM151A, MCCC1, OR8J2, COX5A, TRMT112, CRCP, TP63, RHBDD2, HLA-DQA2, SIRPD, TAS2R20, OR5W2, RPS21, TRIM59, NREP, CLASRP, CDH15, AKNAD1, TPSB2, OTUB1, POLR3G, HOXD4,
RBCK1, TMEM207, TBC1D19, NAALADL2, LYG1, DDB2, CT55, ERICH5, CNTF, PCTP, ALDH1L1, WDR70, AGO3, PHYHD1, LDLRAD4, KCNJ15, LACTB, OR2H1, GRIK5, ATP6V1C1, TAS2R40, NMRK2, DNAH9, MEIOB, PPP6R3,
TRIM64C, SPINT2, AMPD1, AREG, PRDX5, GRM3, SNRNP70, ALDH8A1, FAM9B, RAD50, MPP7, SUMF2, ASS1, CYP27B1, ATG4D, CFLAR, NT5E, TIMMDC1, KIF24, COPG1, CBY1, PPT2, NAA15, CLCC1, PRKAB2,
FAM3C, NME2, KRCC1, UNC13B, CAPNS1, TMEM248, PCDHB9, LIPH, NIPSNAP3B, ZBTB5, ARID3B, IFNA8, IFT140, HABP2, EIF2AK1, PPP1R15A, ATP13A3, PEX5, PTPRA, PPP1R42, RERG, PPIL2, ZNF575, ZNF578, CENPC,
PPP2R1A, WDPCP, OSCP1, CCDC125, SPDYE17, GKN2, ADPRH, ZNF460, ZNF680, SOAT2, UGT2A1, KGD4, PDCD6IP, OR4A5, SPATA31C1, TUBGCP5, SUDS3, HEXD, CRAMP1, H2AL3, CAVIN4, ZNF723, MEIOC, OTULIN-DT, OR5BS1
